tetrahydrofolate biosynthesis
Saccharomyces cerevisiae, YeastCyc, ConsensusPathDB

Genes (3):
FOL3, DFR1, FOL1
